centrosome separation
Bos taurus, Gene Ontology annotations

The process in which duplicated centrosome components move away from each other. The centriole pair within each centrosome becomes part of a separate microtubule organizing center that nucleates a radial array of microtubules called an aster. The two asters move to opposite sides of the nucleus to form the two poles of the mitotic spindle.

Identifier: GO:0051299
Parent terms: is a cell cycle process; part of centrosome cycle
Child terms with annotated genes: mitotic centrosome separation (3)
Aspect: biological process
Evidence codes: IBA biological aspect of ancestor; IEA electronic annotation

Genes annotated directly (2):
- CNTROB (centrobin, centriole duplication and spindle assembly protein): involved in, IBA; IEA
- NEK2 (NIMA related kinase 2): involved in, IEA

Further genes annotated to more specific terms (3):
AURKA, NDEL1, NUP62
